Set: mmu-miR-21a-5p
Species: Mus musculus
Database: Enrichr library miRTarBase 2017
Set type: experimentally supported targets of a microRNA
Resource: http://mirtarbase.mbc.nctu.edu.tw/

Genes (35):
- Pias3 (protein inhibitor of activated STAT 3)
- Map3k1 (mitogen-activated protein kinase kinase kinase 1)
- Pdcd4 (programmed cell death 4)
- Yy1 (YY1 transcription factor)
- Yod1 (YOD1 deubiquitinase)
- Pdcd10 (programmed cell death 10)
- E2f5 (E2F transcription factor 5)
- Rc3h1 (RING CCCH (C3H) domains 1)
- Map2k3 (mitogen-activated protein kinase kinase 3)
- Kcnk6 (potassium inwardly-rectifying channel, subfamily K, member 6)
- Tns1 (tensin 1)
- Fasl (Fas ligand)
- Reck (reversion-inducing-cysteine-rich protein with kazal motifs)
- Sox5 (SRY (sex determining region Y)-box 5)
- Sorbs2 (sorbin and SH3 domain containing 2)
- Cyfip1 (cytoplasmic FMR1 interacting protein 1)
- Smad7 (SMAD family member 7)
- Timp3 (tissue inhibitor of metalloproteinase 3)
- Rmnd5a (required for meiotic nuclear division 5 homolog A)
- Tgfbr3 (transforming growth factor, beta receptor III)
- Peli1 (pellino 1)
- Moap1 (modulator of apoptosis 1)
- Eif4e3 (eukaryotic translation initiation factor 4E member 3)
- Spry1 (sprouty RTK signaling antagonist 1)
- Rpp40 (ribonuclease P 40 subunit)
- Spry2 (sprouty RTK signaling antagonist 2)
- Pten (phosphatase and tensin homolog)
- Gid4 (GID complex subunit 4, VID24 homolog)
- Spry4 (sprouty RTK signaling antagonist 4)
- Mmp9 (matrix metallopeptidase 9)
- Tgfbi (transforming growth factor, beta induced)
- Spry3 (sprouty RTK signaling antagonist 3)
- Tnfaip8l2 (tumor necrosis factor, alpha-induced protein 8-like 2)
- Sox2 (SRY (sex determining region Y)-box 2)
- Sod2 (superoxide dismutase 2, mitochondrial)
